B cell, Skeletal muscle
Mus musculus, CellMarker 2.0

Cell Ontology: CL:0000236
Papers: Single-cell RNA sequencing and lipidomics reveal cell and lipid dynamics of fat infiltration in skeletal muscle. Journal of cachexia, sarcopenia and muscle 2020 (PMID 33244879)
Tissue: Skeletal muscle
Condition: normal

Marker genes (1):
- Cd19 (CD19 antigen): experiment (PMID 33244879)
